Organism: Homo sapiens
Source: TFLink, small- and large-scale evidence (part 1 of 2)

Targets (4405):
AADAT, AAGAB, AAMDC, AAMP, AARS1, AARS2, AARSD1, AASDH, AATF, ABCA2, ABCA3, ABCA7, ABCB10, ABCB9, ABCC3, ABCD3, ABCE1, ABCF1, ABCF3, ABCG4, ABHD10, ABHD11, ABHD14B, ABHD16A, ABHD17B,
ABHD17C, ABHD5, ABI1, ABR, ABRAXAS1, ABT1, ACAD10, ACAD9, ACADM, ACADSB, ACAT2, ACBD4, ACBD5, ACIN1, ACOT13, ACOX3, ACP1, ACSF3, ACSL1, ACSL3, ACSS2, ACTB, ACTG1, ACTMAP, ACTN1,
ACTN4, ACTR10, ACTR1A, ACTR1B, ACTR3, ACTR3C, ACTR8, ACVR1, ACY1, ACYP1, ACYP2, ADAM15, ADAM17, ADAM22, ADAMTS14, ADAMTS6, ADAMTSL5, ADAP1, ADAP2, ADAR, ADARB1, ADAT2, ADGRF3, ADGRG3, ADGRV1,
ADH5, ADHFE1, ADIPOR2, ADK, ADORA2A, ADPGK, ADPRM, AFAP1L2, AFDN, AFF1, AFF4, AFG1L, AFMID, AFTPH, AGA, AGAP1, AGAP3, AGBL5, AGGF1, AGL, AGO3, AGPAT5, AGPS, AGRN, AHCTF1,
AHCYL1, AHI1, AHNAK, AHR, AHRR, AHSA2P, AIG1, AIPL1, AIRIM, AJAP1, AK1, AK2, AK3, AK4, AKAP1, AKAP7, AKAP9, AKR1D1, ALAD, ALCAM, ALDH18A1, ALDH1A2, ALDH1L2, ALDH2, ALDH3B1,
ALDOA, ALG1, ALG10, ALG10B, ALG2, ALG3, ALG5, ALKBH2, ALKBH3, ALKBH4, ALOX12, ALOX12B, ALS2, ALYREF, AMBRA1, AMDHD2, AMIGO2, AMMECR1L, AMZ2, ANAPC1, ANAPC10, ANAPC11, ANAPC2, ANAPC4, ANAPC7,
ANG, ANGEL2, ANKFY1, ANKH, ANKHD1, ANKHD1-EIF4EBP3, ANKMY2, ANKRD10, ANKRD12, ANKRD13A, ANKRD13C, ANKRD13C-DT, ANKRD16, ANKRD18A, ANKRD23, ANKRD24, ANKRD27, ANKRD29, ANKRD31, ANKRD33, ANKRD34A, ANKRD39, ANKRD46, ANKRD50, ANKRD54,
ANKRD63, ANKRD65, ANKS3, ANKS6, ANLN, ANO10, ANO6, ANO8, ANP32A, ANP32B, ANP32E, ANXA2, ANXA6, AOPEP, AP1AR, AP1G1, AP1G2, AP1S1, AP2A2, AP2M1, AP2S1, AP3B1, AP3M2, AP3S1, AP3S2,
AP4B1, AP4M1, AP4S1, AP5Z1, APBA3, APBB2, APC, APEH, APH1B, APOL2, APOLD1, APPBP2, AQR, ARF1, ARF3, ARF4, ARFGAP1, ARFGEF2, ARFIP1, ARFRP1, ARHGAP1, ARHGAP11B, ARHGAP21, ARHGAP22, ARHGAP29,
ARHGAP40, ARHGAP5, ARHGAP8, ARHGDIA, ARHGEF1, ARHGEF12, ARHGEF19, ARHGEF28, ARHGEF37, ARHGEF7, ARID1A, ARID1B, ARID2, ARID3B, ARID4A, ARIH1, ARIH2, ARK2N, ARL1, ARL16, ARL2, ARL2-SNX15, ARL2BP, ARL4A, ARL6IP1,
ARL8B, ARMC10, ARMC6, ARMC7, ARMCX5, ARMH4, ARPC1A, ARPC2, ARPC5L, ARRDC2, ARRDC3, ARRDC4, ARSK, ART5, ARV1, ARVCF, ASAH1, ASAH2B, ASB1, ASB6, ASB7, ASB8, ASCC2, ASCC3, ASIC1,
ASL, ASXL1, ATAD2, ATAD2B, ATAD3A, ATAD3B, ATAD5, ATE1, ATF1, ATF2, ATF3, ATF7IP, ATF7IP2, ATG10, ATG101, ATG12, ATG16L1, ATG3, ATG4B, ATG5, ATG9A, ATIC, ATL1, ATMIN, ATN1,
ATOSB, ATOX1, ATP10B, ATP13A4, ATP2A2, ATP2C1, ATP5F1D, ATP5F1E, ATP5MC2, ATP5ME, ATP5MF, ATP5MF-PTCD1, ATP5MJ, ATP5PD, ATP5PO, ATP6V0A2, ATP6V0B, ATP6V0C, ATP6V0D1, ATP6V1C1, ATP6V1G2-DDX39B, ATP6V1H, ATRN, ATXN1L, ATXN2,
ATXN2L, ATXN3, ATXN7L1, ATXN7L2, AURKA, AURKAIP1, AVL9, AVPI1, AXDND1, AXIN2, AZIN1, AZIN2, B2M, B3GALNT2, B3GALT4, B3GNT4, B3GNT5, B4GALT2, B4GALT3, B4GALT7, B4GAT1, B9D1, B9D2, BABAM2, BACH1,
BAG5, BAG6, BAIAP2L1, BAIAP2L2, BAIAP3, BANP, BAP1, BARHL1, BAX, BBIP1, BBS2, BBS9, BCAP29, BCAR3, BCAS2, BCAS3, BCAS4, BCKDHB, BCL2L1, BCL2L11, BCL2L2, BCL3, BCL6, BCL6B, BCR,
BDP1, BEND6, BEST1, BET1, BET1L, BHLHE40, BHLHE41, BICD1, BIRC3, BIRC5, BIRC6, BKGD, BLM, BLOC1S1, BLOC1S4, BLOC1S6, BLTP2, BLVRA, BMI1, BMP1, BMP8A, BMP8B, BMS1, BNIP1, BNIP3,
BNIP3L, BOD1, BOD1L1, BOLA1, BORA, BPNT1, BPNT2, BPTF, BRAF, BRAP, BRD2, BRD3OS, BRD7, BRD8, BRD9, BRF1, BRF2, BRI3, BRI3BP, BRK1, BRSK1, BRWD3, BSDC1, BSG, BTBD1,
BTBD10, BTBD19, BTBD6, BTD, BTF3L4, BTN2A2, BUB1, BUB1B, BUB3, BUD13, BUD31, BZW2, C10orf143, C11orf68, C11orf71, C11orf98, C12orf43, C12orf76, C14orf119, C15orf40, C15orf61, C15orf62, C16orf46, C16orf95, C17orf113,
C17orf67, C17orf75, C18orf21, C18orf32, C19orf25, C19orf38, C19orf53, C1orf105, C1orf174, C1orf21, C1orf35, C1orf50, C1orf74, C1QL4, C20orf202, C21orf91, C22orf46P, C2CD2L, C2CD5, C2orf76, C2orf81, C2orf92, C3orf70, C3orf80, C3orf86P,
C4orf36, C4orf46, C5AR1, C5orf15, C5orf24, C5orf47, C6, C6orf132, C6orf62, C7orf25, C8G, C8orf33, C8orf58, C8orf82, C9orf43, C9orf72, C9orf85, CA11, CA2, CAB39, CAB39L, CACNB3, CACNB4, CACUL1, CADM1,
CAGE1, CALCOCO1, CALM1, CALM2, CALM3, CALML4, CALU, CAMK2D, CAMK2N1, CAMKK2, CAMKMT, CAMLG, CAMSAP2, CANT1, CANX, CAPN1, CAPN10, CAPN2, CAPN7, CAPN8, CAPNS1, CAPRIN2, CAPS2, CAPZA2, CARD8,
CARINH, CARNMT1, CARS2, CASC3, CASKIN2, CASP3, CASP6, CASP7, CASP8, CASP9, CAST, CASTOR3P, CASZ1, CAT, CATIP, CATSPERD, CATSPERG, CAV1, CBX3, CBX5, CBX8, CCAR2, CCDC102B, CCDC107, CCDC12,
CCDC121, CCDC124, CCDC125, CCDC126, CCDC134, CCDC137, CCDC138, CCDC142, CCDC157, CCDC159, CCDC174, CCDC183, CCDC194, CCDC24, CCDC28B, CCDC59, CCDC66, CCDC7, CCDC83, CCDC86, CCDC87, CCDC88A, CCDC9, CCDC90B, CCDC92,
CCDC97, CCDC9B, CCM2, CCN5, CCNB1, CCNB2, CCND1, CCND2, CCND3, CCNDBP1, CCNG2, CCNH, CCNI, CCNJL, CCNL1, CCNO, CCNYL1, CCS, CCSAP, CCSER1, CCSER2, CCT2, CCT4, CCT6A, CCT6B,
CCT7, CCT8, CD164, CD164L2, CD24, CD300LG, CD63, CD72, CD8A, CD99L2, CDC123, CDC14B, CDC16, CDC20, CDC23, CDC25B, CDC25C, CDC26, CDC37, CDC37L1, CDC42, CDC42EP1, CDC42EP3, CDC42EP4, CDC42SE1,
CDC50A, CDC73, CDCA3, CDHR3, CDK12, CDK13, CDK17, CDK18, CDK4, CDK5, CDK5RAP1, CDK5RAP2, CDK6, CDK7, CDK8, CDKAL1, CDKL1, CDKL3, CDKN1A, CDKN2A, CDKN2C, CDKN2D, CDPF1, CDS2, CDV3,
CDYL, CEACAM1, CEBPA, CEBPD, CEBPG, CEBPZ, CELF1, CEMIP, CEMIP2, CENPA, CENPB, CENPBD1P, CENPF, CENPK, CENPS, CENPS-CORT, CENPT, CENPU, CENPW, CENPX, CEP112, CEP135, CEP170, CEP170B, CEP295,
CEP350, CEP43, CEP57L1, CEP68, CEP70, CEP85, CEP85L, CEP89, CEP95, CEPT1, CERS6, CERT1, CFAP184, CFAP20, CFAP46, CFAP61, CFAP68, CFAP92, CFAP96, CFAP99, CFL2, CFTR, CGGBP1, CGRRF1, CHAC1,
CHCHD3, CHCHD4, CHCT1, CHD1, CHD1L, CHD2, CHD4, CHD8, CHD9, CHDH, CHEK1, CHERP, CHLSN, CHMP3, CHMP4B, CHMP7, CHP1, CHRAC1, CHRNA7, CHRNB4, CHTF18, CHTF8, CHTOP, CIAO3, CIAPIN1,
CIB1, CIC, CILK1, CIMIP5, CIPC, CIRBP, CISD3, CITED1, CITED2, CKAP2L, CKLF, CKLF-CMTM1, CLASP1, CLCC1, CLCF1, CLCN3, CLCN6, CLCN7, CLDN6, CLDN7, CLEC11A, CLHC1, CLIC4, CLINT1, CLK2,
CLN3, CLP1, CLPTM1L, CLPX, CLRN3, CLSPN, CLSTN1, CLTB, CLTCL1, CLUH, CMAS, CMBL, CMC1, CMPK1, CMSS1, CMTM3, CMTR2, CNBD2, CNGA4, CNIH1, CNIH2, CNIH3, CNNM4, CNOT11, CNOT2,
CNOT3, CNOT4, CNOT6, CNPPD1, CNTLN, CNTNAP2, CNTROB, COA5, COA8, COBL, COBLL1, COG1, COG2, COG5, COG8, COIL, COL27A1, COL4A2, COLEC11, COMMD1, COMMD10, COMMD3, COMMD3-BMI1, COMMD4, COMMD5,
COMMD6, COMMD9, COMTD1, COPE, COPS4, COPS5, COPS7B, COPS8, COPS9, COQ10A, COQ10B, COQ6, COQ8A, COQ9, CORO1C, CORO2B, COTL1, COX16, COX19, COX20, COX4I1, COX5A, COX5B, COX6A1, CPAP,
CPEB2, CPEB4, CPLANE2, CPNE2, CPNE4, CPNE7, CPNE8, CPOX, CPSF2, CPSF3, CPSF4, CPSF7, CPT1A, CR1L, CRACD, CRADD, CRAMP1, CRAT, CRB2, CRBN, CREB3L2, CREB3L4, CREM, CRIPAK, CRIPT,
CRKL, CRLF1, CRLF3, CRLS1, CRNKL1, CRTAP, CRTC3, CRYBG3, CRYM, CRYZ, CS, CSAD, CSK, CSKMT, CSNK1A1, CSNK1G1, CSNK1G3, CSNK2B, CSPP1, CSRNP2, CSTB, CSTF1, CSTPP1, CTBP2, CTDNEP1,
CTDSP1, CTDSPL2, CTLA4, CTNNA1, CTNNB1, CTNNBIP1, CTNNBL1, CTNS, CTPS1, CTR9, CTSA, CTSD, CTSH, CTSL, CTU2, CUL4A, CUL5, CUL7, CUTA, CUX1, CWC27, CXADR, CXXC1, CXXC5, CYB561D2,
CYB5D1, CYB5D2, CYB5R4, CYBA, CYC1, CYCS, CYFIP1, CYFIP2, CYP1B1, CYP20A1, CYP26A1, CYP27B1, CYP2D6, CYP2R1, CYP51A1, CYRIB, CYSTM1, CZIB, DAB2IP, DAGLA, DALRD3, DAPK1, DAPK3, DBF4, DBI,
DBNL, DCAF12, DCAF15, DCAF17, DCAF4, DCAF8, DCAKD, DCLRE1B, DCLRE1C, DCP1A, DCP1B, DCPH1, DCTN4, DCTN5, DDA1, DDB2, DDI2, DDIT4, DDX17, DDX19A, DDX19B, DDX23, DDX24, DDX31, DDX41,
DDX46, DDX47, DDX49, DDX5, DDX51, DDX54, DDX56, DDX59, DECR2, DEF8, DEGS2, DELE1, DENND1A, DENND2A, DENND2C, DENND4A, DENND6A, DEPDC4, DEPTOR, DERL1, DERPC, DESI1, DET1, DGAT1, DGCR6L,
DGCR8, DGKE, DGKQ, DGLUCY, DHCR24, DHCR7, DHFR, DHRS13, DHRS4, DHRSX, DHX15, DHX29, DHX30, DHX40, DHX58, DHX8, DIABLO, DIAPH1, DICER1, DIP2A, DIP2B, DIXDC1, DLAT, DLD, DLGAP1,
DLGAP5, DLL3, DLL4, DMAP1, DMGDH, DMRTB1, DMTF1, DMXL2, DNAAF19, DNAAF4, DNAAF5, DNAAF8, DNAH2, DNAH6, DNAI7, DNAJA2, DNAJB12, DNAJB13, DNAJC10, DNAJC11, DNAJC16, DNAJC17, DNAJC19, DNAJC2, DNAJC24,
DNAJC25, DNAJC25-GNG10, DNAJC5, DNAJC8, DNM1, DNM2, DNMBP, DNMT1, DNTTIP1, DOCK4, DOCK5, DOT1L, DPAGT1, DPCD, DPF1, DPH1, DPH5, DPH6, DPH7, DPP3, DPP8, DPP9, DPY19L3, DPY30, DRAM2,
DRAP1, DRG2, DSCAML1, DSG2, DST, DSTYK, DTD1, DTWD1, DTWD2, DTX4, DUS1L, DUS2, DUS3L, DUS4L, DUSP1, DUSP10, DUSP12, DUSP13B, DUSP18, DUSP5, DUSP6, DVL2, DVL3, DYNC1I1, DYNC1LI2,
DYNC2H1, DYNC2I1, DYNC2I2, DYNLL1, DYNLT2, DYNLT4, DYRK1A, DYRK3, E2F2, E2F6, E2F7, E4F1, EBAG9, EBF3, ECE2, ECI1, EDEM3, EED, EEF1A1, EEF1AKMT1, EEF1AKMT4, EEF1AKMT4-ECE2, EEF2K, EEFSEC, EEPD1,
EFCAB13, EFCAB14, EFCAB7, EFHB, EFNA1, EFTUD2, EGLN2, EGR1, EHD1, EHHADH, EID2B, EIF1, EIF2AK4, EIF2B1, EIF2B3, EIF2B4, EIF2D, EIF2S2, EIF3A, EIF3B, EIF3D, EIF3J, EIF3K, EIF3L, EIF4A1,
EIF4A3, EIF4E3, EIF4EBP1, EIF4EBP3, EIF4G2, EIF4H, EIF5B, ELAVL1, ELF2, ELF3, ELL, ELL2, ELL3, ELMO3, ELMOD3, ELOC, ELP2, ELP3, ELP5, EMC1, EMC3, EMC4, EMC6, EMC7, EMC8,
EMC9, EME2, EMG1, EMILIN2, EML6, EMX1, ENAH, ENC1, ENDOV, ENO3, ENOSF1, ENTR1, ENY2, EOLA1, EOLA2, EP300, EP400P1, EPB41L5, EPC1, EPC2, EPCAM, EPDR1, EPG5, EPHA1, EPHB3,
EPHX2, EPN3, EPOR, EPRS1, EPS15, EPS8, EPS8L1, EPS8L3, ERAP1, ERBB3, ERBIN, ERCC1, ERCC3, ERCC6L2, ERF, ERGIC1, ERI1, ERI2, ERICH1, ERLIN1, ERLIN2, ERMARD, ERMP1, ERN1, ERP29,
ERP44, ESF1, ESR2, ESRP1, ESRP2, ESS2, ETF1, ETFA, ETFB, ETFDH, ETFRF1, ETV3, EVI5, EVI5L, EXD1, EXD2, EXD3, EXOC2, EXOG, EXOSC3, EXOSC7, EXOSC8, EXT1, EXTL3, EZH1,
EZR, F12, F2RL3, F3, FAAH, FAAP100, FAAP24, FADS1, FADS2, FAF1, FAHD1, FAM111A, FAM114A2, FAM131A, FAM131C, FAM133B, FAM13B, FAM151B, FAM162A, FAM168A, FAM168B, FAM187A, FAM193A, FAM193B, FAM204A,
FAM20B, FAM216A, FAM217B, FAM219B, FAM220A, FAM222A, FAM227B, FAM228B, FAM229B, FAM43A, FAM47E, FAM53B, FAM53C, FAM81A, FAM8A1, FAN1, FANCC, FANCD2, FANCG, FANCI, FANCM, FARP1, FASTK, FASTKD3, FASTKD4,
FASTKD5, FAT1, FAXC, FBH1, FBRS, FBRSL1, FBXL12, FBXL13, FBXL14, FBXL17, FBXL6, FBXL8, FBXO15, FBXO16, FBXO21, FBXO28, FBXO31, FBXO34, FBXO36, FBXO38, FBXO4, FBXO41, FBXO42, FBXO45, FBXO7,
FBXW11, FBXW2, FBXW4, FBXW5, FBXW7, FBXW9, FCHO2, FCHSD2, FDPS, FDX2, FDXACB1, FECH, FEM1A, FEM1B, FEN1, FGF13, FGF9, FGFR1OP2, FGFR4, FGGY, FHIP1B, FIBP, FIGNL1, FIP1L1, FIS1,
FITM2, FKBP10, FKBP14, FKBP15, FKBP1A, FKBP4, FKBP5, FKBP9, FKBPL, FKTN, FLI1, FLNC, FLOT1, FLVCR1, FLVCR2, FLYWCH1, FMC1, FMN1, FMO5, FNIP1, FNTA, FNTB, FOS, FOSB, FOSL2,
FOXA1, FOXA2, FOXD1, FOXD3, FOXJ1, FOXJ3, FOXK1, FOXK2, FOXN3, FOXO3, FOXP1, FOXP2, FOXQ1, FRA10AC1, FRAS1, FRG1, FRMD3, FRMD5, FRMPD1, FRS3, FSCN1, FSD1L, FSIP1, FST, FSTL3,
FTH1, FTL, FTO, FUS, FUT4, FUT8, FUZ, FXYD3, FYCO1, FYN, FZD1, FZD4, FZD5, FZR1, G3BP1, GAA, GABARAP, GABPB1, GABPB2, GADD45A, GADD45GIP1, GAK, GALE, GALM, GALNS,
GALNT10, GALNT11, GALNT12, GANC, GAPVD1, GARNL3, GARS1, GART, GATC, GBA1, GBA2, GBX1, GCC1, GCC2, GCDH, GCH1, GCHFR, GCLC, GCLM, GCN1, GCSH, GDAP1, GDF15, GDF9, GDPD1,
GDPGP1, GEM, GEMIN5, GEMIN7, GET1, GET4, GFER, GFI1, GFM1, GFM2, GFOD2, GGA2, GGCT, GGCX, GGNBP2, GGT7, GHR, GID4, GIGYF2, GIN1, GINS3, GIPC1, GIT2, GLCCI1, GLI1,
GLIPR1L2, GLOD4, GLRX3, GLS, GLT8D1, GLT8D2, GLUD1, GMDS, GMNN, GMPPA, GMPPB, GMPR, GNA12, GNA13, GNAL, GNB1, GNB1L, GNB5, GNG4, GNG5, GNL2, GNL3, GNPDA1, GNPTG, GOLGA1,
GOLGA3, GOLGA5, GOLGA7, GOLM2, GOLPH3, GON4L, GON7, GORASP2, GOSR1, GOT2, GP6, GPAM, GPANK1, GPATCH3, GPATCH4, GPBP1, GPC1, GPC5, GPHN, GPI, GPN1, GPN3, GPR137, GPR161, GPR176,
GPR37, GPR39, GPRASP3, GPRC5A, GPRC5C, GPSM2, GPSM3, GPT2, GPX8, GRAMD1A, GRAMD1C, GRAMD2B, GRB2, GRK4, GRK6, GRN, GRPEL2, GSAP, GSE1, GSK3A, GSK3B, GSR, GSTCD, GSTO2, GSTP1,
GTF2A1, GTF2B, GTF2E2, GTF2H3, GTF2I, GTF2IRD1, GTF3C2, GTF3C3, GTF3C4, GTPBP10, GTPBP3, GTPBP8, GTSE1, GUCA2A, GUCD1, GUF1, GUK1, GUSB, GXYLT1, GYS1, GZF1, H1-0, H1-10, H1-4, H2AC11,
H2AC12, H2AC20, H2AC6, H2AZ2, H2BC11, H2BC12, H2BC15, H2BC21, H2BC4, H2BC5, H2BC9, H3-3A, H3C1, H4C1, HABP4, HACE1, HACL1, HACL2, HAGH, HAPSTR1, HASPIN, HAUS2, HAUS7, HAX1, HBEGF,
HBP1, HBS1L, HCFC2, HCN3, HDAC1, HDAC4, HDAC5, HDDC3, HDGF, HDHD5, HDLBP, HEATR5A, HEBP1, HEBP2, HECTD1, HECTD4, HELQ, HEMK2, HERC3, HERC5, HERPUD2, HES1, HES7, HEXA, HEXD,
HEXIM1, HGH1, HGS, HGSNAT, HIBADH, HIC1, HILPDA, HINT1, HINT3, HIP1, HIPK1, HIPK2, HIRA, HIRIP3, HIVEP1, HJV, HK3, HLA-DMA, HLCS, HM13, HMBS, HMG20A, HMGB1, HMGCR, HMGN1,
HMGN2, HMGN4, HMGXB3, HNF4A, HNRNPA0, HNRNPA1, HNRNPA2B1, HNRNPAB, HNRNPD, HNRNPF, HNRNPH1, HNRNPH3, HNRNPL, HNRNPM, HNRNPU, HNRNPUL1, HOMER1, HOOK2, HOXA13, HOXA4, HOXA7, HOXB3, HOXB9, HPSE, HRAS,
HS1BP3, HS6ST1, HSBP1L1, HSCB, HSD11B1L, HSDL2, HSF2BP, HSP90AA1, HSP90AB1, HSPA13, HSPA5, HSPA9, HSPG2, HTD2, HTR5A, HTT, HUS1, HYAL3, IARS1, IARS2, IBA57, ICA1, ID2, IDE, IDI1,
IDUA, IER2, IER3, IER5, IFI27L1, IFI30, IFITM3, IFRD1, IFT140, IFT172, IFT25, IFT52, IFT80, IGF1R, IGF2BP2, IGF2BP3, IGFL4, IGHMBP2, IGLV1-40, IGSF8, IHH, IKZF2, IKZF4, IKZF5, IL10RA,
IL12A, IL17RA, IL17RB, IL1R2, IL1RAP, IL23A, IL34, IL5, IL6ST, ILF3, ILK, IMMP2L, IMMT, IMP3, IMP4, IMPA1, IMPA2, IMPDH2, ING3, ING5, INKA1, INKA2, INO80, INO80B, INO80B-WBP1,
INO80C, INO80D, INO80E, INPP5F, INPP5K, INSIG1, INSR, INTS1, INTS10, INTS12, INTS13, INTS14, INTS15, INTS4, INTS5, INTS6, INTS7, INVS, IPO4, IPO5, IQANK1, IQCC, IQCE, IQCH, IQGAP1,
IQGAP2, IQSEC1, IRF2BP2, IRF5, IRF9, IRS2, ISCA2, ISG20, ISG20L2, ISLR2, IST1, ISY1, ITFG1, ITGA1, ITGA5, ITGA7, ITGAE, ITGB1BP1, ITGB3BP, ITGB4, ITPR2, IVNS1ABP, IZUMO4, JADE1, JAG1,
JHY, JMJD1C, JMJD4, JMJD6, JMY, JPT1, JPT2, JUNB, JUND, JUP, KANK2, KANSL1, KANSL3, KAT14, KAT5, KAT6A, KAT6B, KAT7, KATNA1, KATNBL1, KAZALD1, KBTBD2, KBTBD4, KBTBD8, KCNAB1,
KCNC3, KCNH7, KCNIP2, KCNIP3, KCNJ11, KCNJ4, KCNQ2, KCTD11, KCTD17, KCTD18, KCTD2, KCTD21, KCTD6, KDM1A, KDM2A, KDM3A, KDM3B, KDM5A, KDM5B, KDM6A, KDM6B, KDM8, KDSR, KEAP1, KGD4,
KHDC4, KHDRBS1, KHK, KHSRP, KIAA0232, KIAA0825, KIAA1191, KIAA1549, KIAA1586, KIAA1958, KIAA2013, KIF14, KIF16B, KIF17, KIF1B, KIF20A, KIF20B, KIF23, KIF2A, KIF5B, KIF9, KIFAP3, KIFBP, KIFC2, KIRREL3,
KIZ, KLF13, KLF3, KLF4, KLF6, KLHDC4, KLHDC9, KLHL12, KLHL13, KLHL18, KLHL22, KLHL25, KLHL27, KLHL28, KLHL35, KLHL7, KLK1, KLK8, KMT2A, KMT2C, KMT5A, KNL1, KPNA2, KPNB1, KRABD2,
KRAS, KRT18, KRT19, KRT8, KRTAP10-6, KRTAP10-8, KRTCAP2, KXD1, KYAT3, LACTB, LAMA3, LAMB2, LAMB3, LAMP1, LAMP3, LAMTOR5, LANCL2, LARGE1, LARP6, LARS1, LARS2, LASP1, LATS2, LCA5L, LCN15,
LCORL, LDB1, LDHA, LDLRAD2, LEMD2, LENG1, LENG8, LEO1, LEPROTL1, LETM1, LFNG, LGALS3, LGMN, LIAS, LIAT1, LIG1, LIMA1, LIMK1, LIMK2, LIN28A, LIN7C, LIN9, LINGO1, LINS1, LIPT2,
LLPH, LMBR1, LMBRD1, LMF1, LMNB1, LMO2, LMO4, LMO7, LMTK2, LNPEP, LOC102724594, LONP1, LONP2, LONRF1, LPCAT4, LPIN3, LPXN, LRATD2, LRBA, LRCH3, LRFN4, LRIG2, LRP3, LRP5L, LRP6,
LRPPRC, LRR1, LRRC1, LRRC14, LRRC14B, LRRC23, LRRC27, LRRC37A3, LRRC42, LRRC45, LRRC49, LRRC56, LRRC57, LRRC59, LRRC61, LRRC8B, LRRC8D, LRRC8E, LRRFIP2, LRWD1, LSG1, LSM10, LSM11, LSM2, LSM4,
LSM5, LSM8, LSR, LTBP4, LTBR, LTC4S, LTO1, LUC7L, LUC7L2, LYL1, LYPLA1, LYPLAL1, LYSMD3, LYST, LZIC, MACC1, MACROH2A1, MAD1L1, MAD2L1BP, MADCAM1, MADD, MAF1, MAGEF1, MAGIX, MAGOHB,
MAIP1, MAL2, MAML3, MAN1A2, MANBAL, MANEAL, MANF, MAP1LC3B, MAP2, MAP2K1, MAP2K2, MAP2K3, MAP3K1, MAP3K12, MAP3K13, MAP3K20, MAP3K5, MAP3K8, MAP4, MAP4K1, MAP4K3, MAP4K5, MAP6D1, MAPK10, MAPK1IP1L,
MAPK8IP3, MAPK9, MAPKAPK5, MAPKBP1, MAPRE1, MARCHF2, MARCHF3, MARCHF5, MARCHF6, MARCHF8, MARF1, MARK4, MARS1, MARVELD2, MAST1, MAST2, MASTL, MAT2A, MAT2B, MATCAP2, MATN1, MAX, MAZ, MBD2, MBD3,
MBD5, MBD6, MBLAC2, MBNL1, MBOAT7, MBTD1, MBTPS1, MCAT, MCCC1, MCCC2, MCF2L2, MCIDAS, MCM3AP, MCM4, MCM7, MCMBP, MCOLN1, MCRIP2, MCU, MDFI, MDGA1, MDH1, MDH2, MDM2, MDP1,
MECOM, MECR, MED10, MED11, MED13, MED13L, MED15, MED19, MED22, MED26, MED29, MED4, MED9, MEF2A, MEF2C, MEGF11, MEGF6, MEIS2, MELK, MEMO1, MEN1, MEPCE, MESD, MEST, MET,
METAP1, METTL15, METTL21A, METTL25, METTL25B, METTL26, METTL2B, METTL3, METTL4, METTL5, METTL8, METTL9, MEX3B, MFAP1, MFAP3, MFAP3L, MFF, MFHAS1, MFN2, MFSD1, MFSD11, MFSD6, MGAT1, MGAT2, MGAT4B,
MGME1, MGRN1, MGST1, MIB2, MICAL1, MICAL2, MICALL1, MICB, MICU1, MICU2, MIEF1, MIEF2, MIF4GD, MINDY2, MINDY4, MINK1, MIPEP, MIR1915HG, MISO1, MISP, MITD1, MITF, MIX23, MKKS, MKNK2,
MKRN2, MKS1, MLEC, MLLT1, MLLT10, MLST8, MLXIPL, MMAB, MMADHC, MMD, MMP15, MMP16, MND1, MNT, MNX1, MOB3A, MOB4, MOCS2, MOGS, MON1A, MON1B, MORC2, MORC3, MORF4L1, MORF4L2,
MORN1, MOSPD1, MPC1, MPHOSPH10, MPLKIP, MPND, MPST, MPV17L2, MPZL3, MRFAP1, MRFAP1L1, MRM3, MROH1, MROH8, MRPL1, MRPL11, MRPL13, MRPL16, MRPL19, MRPL21, MRPL22, MRPL24, MRPL30, MRPL32, MRPL34,
MRPL36, MRPL38, MRPL39, MRPL4, MRPL40, MRPL41, MRPL42, MRPL44, MRPL45, MRPL46, MRPL48, MRPL53, MRPL54, MRPL55, MRPS11, MRPS15, MRPS16, MRPS17, MRPS18B, MRPS18C, MRPS2, MRPS23, MRPS24, MRPS27, MRPS30

Transcription factor: HINFP (histone H4 transcription factor)
